# GOBP_CELLULAR_RESPONSE_TO_MAGNESIUM_ION

Organism: Homo sapiens
Source: MSigDB 2026.2.Hs, GO biological process

cellular response to magnesium ion

Members (6):
- ANK3 (ankyrin 3)
- FBP1 (fructose-bisphosphatase 1)
- KCNA1 (potassium voltage-gated channel subfamily A member 1)
- RYR3 (ryanodine receptor 3)
- SLC41A1 (solute carrier family 41 member 1)
- SLFN14 (schlafen family member 14)

Exact source: GO:0071286
